Organism: Homo sapiens
Source: Harmonizome dataset DISEASES Text-mining Gene-Disease Association Evidence Scores
Set type: disease
Association: gene-disease associations from automated text-mining of biomedical literature
Measurement: association by text-mining

Genes (365):
TMEM54, IRF6, MSX1, NECTIN1, TGFB3, TGFA, WNT9B, CRISPLD2, TP63, PHF8, ARHGAP29, CLPTM1, TBX10, NANS, BCL3, VAX1, CLPTM1L, MTHFR, BMP4, TBX22, FOXE1, WNT3, PAX9, BHMT2, B3GLCT,
SHH, MAFB, TFAP2A, FGFR1, GLI2, WNT8A, RARA, CENPL, VAX2, MTHFD1, F13A1, PRSS23, NECTIN2, ZIC2, GABRB3, FGF10, CHD7, DCAF4L2, ZNF714, TRMO, ZNF431, FGF8, PTER, FANCL, SIX3,
MKX, SMCP, SKP1, DLX5, WNT11, ABCA4, PPP4R2, MYL4, DLX3, BHMT, NOTCH1, NAPG, CHDH, GLB1L2, OFD1, PDGFC, FBXO28, NECTIN4, SATB2, CRISPLD1, SNRPD3, TBX1, ANOS1, APOC2, MSX2,
BMP2, FGF12, AXIN2, MTRR, LHX8, PROK2, GPR27, MTR, SLC39A3, PROKR2, PTCH1, JAG2, SUMO1, FGFR2, HS6ST1, BSPRY, CNTNAP3, PERP, STK32B, PAX7, FGF3, EFNB1, WNT3A, ROR2, DLX6,
MYH9, TERT, PVR, SLC25A43, DUX4L9, DUX4L4, GOSR2, DPF3, LIG3, SYNJ2, EN2, HMX1, ZNF385B, HS6ST3, RYK, SLC19A1, RMND5A, CRIPTO, ZNF189, IK, SALL3, TSHZ1, ADAMTSL1, TNKS, C1orf174,
COLEC11, WNT5A, PDE4DIP, SP8, DMKN, LAMC3, XKR6, CPM, FGF9, ANKS6, CLDN6, YWHAE, DMGDH, BBOX1, PAX3, PSPC1, CDC27, NUDT6, TMCC1, BMPR1B, MNX1, EVC2, TCN2, SAE1, HEMGN,
SLC39A1, CLPS, KPTN, SGO1, BARX1, FAM120C, DOLK, TNN, FOLR1, FGF18, FILIP1L, PIGV, FGF1, SLC25A5, OR2Y1, RUNX2, GDF1, ETNK1, GRHL3, CRHR1, LEFTY2, TGFBR3, SLC30A5, NCK2, NOG,
MYH14, ALX3, MCM8, DLG3, PINX1, TMCO1, GREM1, EVC, GNRHR, PRKG2, GRID2, ANGPTL1, APPL1, MTHFS, KAT6B, PCYT1A, EPHB3, GABRA6, MID1, WDR35, ESCO2, DYNC2H1, MACROD2, TGFB2, IFT80,
PAK3, NEK1, CDS2, COL11A2, COL11A2P1, DNM3, ARNT2, TCN1, KDM2B, FBXO8, SLC30A4, RYBP, ITGA2, ATM, CFC1, TIMP2, SPG7, KMT2B, EPHX1, CBS, WNK3, FGF14, JARID2, KDELR1, CCDC26,
SNAP91, MPP3, GLYAT, CLPP, HOXA1, LEFTY1, MTHFD1L, GSTM1, TACC1, REXO1L1P, G0S2, MYH1, ITGB5, MMP24, HOXA2, MEIS2, BAG4, WNT10A, ACVR1C, POMT1, MYH3, TRIM72, FGA, PIAS2, FAF1,
SLC8A2, NSF, NODAL, NOVA2, PPP2R2A, PAX1, COL8A1, HOXB5, AFDN, FRK, ZIC3, FOXH1, A1BG, NSMF, PRIMA1, EPGN, FGFBP1, HMOX2, KISS1R, FGFR3, AFP, CSHL1, ALDH7A1, SEMA4G, BMPR1A,
SPON1, NRXN3, SLC31A1, LAMC1, TOR1A, DLX4, AMELY, SULT4A1, ASS1, USH1G, WNT6, GLE1, SCNN1D, SPEN, SKI, AMELX, NCOA1, TNKS2, THADA, SPR, LHX4, GSTT4, GSTT1, CHKA, MALL,
EPHX2, WNT1, PAFAH1B1, ELOB, BPIFA1, WDR5, IMPA1, ALDH1A3, SLC30A1, SLC29A3, YWHAB, MMP28, TAC3, FGF20, HRAS, LEF1, AXIN1, MACF1, RPS6KB2, MIB2, RPL11, BMP3, RPL5, FGF4, TGFB1,
DVL2, IHH, CSMD1, BMP5, SPRY2, GDF6, BNIP3L, IRF5, PODXL, COL9A1, MPDU1, PIAS1, RPS14, TWIST2, PEMT, IRF9, ACVR1B, STOM, NEK2, BMP15, CTNNBIP1, COL4A2, EDN1, MOGS, DYNLRB1,
C1QBP, SUMO3, EPHA3, SPTAN1, SLURP1, GAD1, GSK3B, SUMO2, PER1, MMP3, SMARCB1, SRGN, RGN, ETV5, ITGB3

Gene list: cleft lip
